L-alanine:2-oxoglutarate transaminase activity
Danio rerio, ZFIN single-gene phenotypes, by affected structure or process

Catalysis of the reaction: L-alanine + 2-oxoglutarate = pyruvate + L-glutamate.

Identifier: GO:0004021
Synonyms: L-alanine:2-oxoglutarate aminotransferase activity
Parent terms: is a L-alanine:oxo-acid transaminase activity
Aspect: molecular function

Genes whose perturbation gives this phenotype (1):
- kdsr (3-ketodihydrosphingosine reductase): (increased occurrence) kdsr<muz106/+> (AB/TU) ZDB-PUB-190206-8
